GO term: dopaminergic synapse
Species: Homo sapiens
Database: Gene Ontology annotations
Description: A synapse that uses dopamine as a neurotransmitter.
Identifier: GO:0098691
Parent terms: is a synapse
Aspect: cellular component
Evidence codes: IDA direct assay; IEA electronic annotation; IMP mutant phenotype; ISS sequence or structural similarity

Genes annotated directly (4):
- RAB3B (RAB3B, member RAS oncogene family): is active in, IDA (part of striatum) PMID:20007772; IMP (part of striatum) PMID:20007772
- SEPTIN4 (septin 4): is active in, IDA (part of midbrain) PMID:17296554
- FLOT1 (flotillin 1): is active in, IDA (part of ventral tegmental area) PMID:21399631; IMP (part of ventral tegmental area) PMID:21399631
- CHRNA6 (cholinergic receptor nicotinic alpha 6 subunit): is active in, ISS; IEA

Genes annotated directly: is active in, IEA (13):
CHRNA5, CHRNB3, VPS35, PRKN, ATG7, DRD2, ADRA2A, CHRNA4, NLGN2, SV2C, SYT11, SLC6A3, SLC18A2
